Transcription factor: ARNT (aryl hydrocarbon receptor nuclear translocator) (part 2 of 7)
Species: Homo sapiens
Database: UniBind robust binding sites
Method: ChIP-seq peaks with a well-placed motif match, within 1000 bases of a transcription start site; from most of the collection's experiments

Genes with a site, most supported first, continued:
ENSG00000289121, ENSG00000228917, PFDN2, NIT1, UFC1, PPOX, ENSG00000290115, B4GALT3, NDUFS2, PCP4L1, SDHC, ENSG00000289141, HSPA6, RN7SL466P, DUSP12, ATF6, ATF6-DT, OLFML2B, ENSG00000289713, UAP1, ENSG00000259788, AL596325.2, ENSG00000225122, PBX1, RXRG,
LRRC52, AL356441.1, MGST3, UCK2, TMCO1, AL358115.1, ENSG00000203307, LOC112268276, POGK, MAEL, ILDR2, RPS17P6, CD247, AL359962.3, CREG1, MPZL1, ADCY10, MPC2, DCAF6, GPR161, TIPRL, SFT2D2, ATP1B1, BLZF1, NME7,
CCDC181, SLC19A2, Z99572.1, FIRRM, METTL18, PRRX1, ENSG00000231424, PRRC2C, VAMP4, LOC100422548, METTL13, MIR3120, MIR214, PIGC, SUCO, PRDX6-AS1, PRDX6, SLC9C2, KLHL20, DARS2, CENPL, ZBTB37, GAS5, RABGAP1L, RABGAP1L-DT,
CACYBP, LOC105371622, MRPS14, TNR, COP1, ENSG00000236021, ENSG00000120341, RASAL2, RASAL2-AS1, C1orf220, RNA5SP69, RALGPS2, ENSG00000273062, SNORA63, FAM20B, TOR3A, ABL2, ENSG00000225711, SOAT1, AXDND1, TDRD5, FAM163A, QSOX1, LHX4, XPR1,
STX6, MR1, IER5, ENSG00000289589, AL358393.1, LINC01699, ZNF648, GLUL, RGS16, LINC01686, NPL, DHX9, ENSG00000287808, ENSG00000226570, LAMC1, NMNAT2, SMG7, ENSG00000289099, RGL1, ARPC5, TSEN15, C1orf21, C1orf21-DT, EDEM3, NIBAN1,
RNF2, GS1-204I12.4, LOC124904471, TPR, ODR4, PTGS2, ENSG00000273129, LINC01036, ENSG00000223847, ENSG00000232212, BRINP3-DT, AL391645.1, RO60, UCHL5, GLRX2, B3GALT2, LOC105371672, KCNT2, ZBTB41, ENSG00000290127, ENSG00000233040, C1orf53, MIR181A1, MIR181B1, ENSG00000229989,
ENSG00000290125, ZNF281, AC104461.1, LOC124900414, KIF14, DDX59, DDX59-AS1, CAMSAP2, INAVA, KIF21B, AL358473.1, TMEM9, PKP1, TNNI1, PHLDA3, CSRP1, CSRP1-AS1, NAV1, IPO9, IPO9-AS1, SHISA4, LMOD1, TIMM17A, RNPEP, ELF3,
ENSG00000234678, ENSG00000232296, GPR37L1, ARL8A, LGR6, UBE2T, PPP1R12B, KDM5B, ACTG1P25, ENSG00000291234, ADIPOR1, ENSG00000234761, ENSG00000290909, ENSG00000231547, TMEM183A, ADORA1, ENSG00000234775, MYBPH, ENSG00000288925, BTG2, BTG2-DT, FMOD, PRELP, ZC3H11A, ZBED6,
SNRPE, LOC105371689, SOX13, AL592146.2, ETNK2, GOLT1A, PLEKHA6, PPP1R15B, ENSG00000288934, PIK3C2B, RNA5SP74, LRRN2, NFASC, AC096675.1, RPL13AP11, DSTYK, TMCC2, NUAK2, LEMD1, LEMD1-DT, BLACAT1, CDK18, RNU2-19P, SLC60A1, ELK4,
SLC45A3, NUCKS1, RAB29, AC119673.1, SLC41A1, ENSG00000286619, SLC26A9, AL713965.1, RASSF5, EIF2D, DYRK3, DYRK3-AS1, IL20, ENSG00000226945, C1orf116, PFKFB2, YOD1, ENSG00000237074, CD55, CR2, CDCA4P3, CD46, ENSG00000203709, ENSG00000289071, CD34,
PLXNA2, MIR205HG, G0S2, C1orf74, IRF6, ENSG00000289700, UTP25, SERTAD4, LOC124904503, RNU5A-8P, RCOR3, TRAF5, LINC00467, ENSG00000287033, SLC30A1, NTRAS, NEK2, NEK2-DT, LPGAT1, LPGAT1-AS1, PPP2R5A, LINC02608, PACC1, NENF, LOC105372906,
AC092803.1, AC092803.4, ATF3, BATF3, FLVCR1, FLVCR1-DT, VASH2, ANGEL2, PROX1, PROX1-AS1, AL606537.1, ENSG00000283518, SMYD2, PTPN14, CENPF, KCNK2, KCTD3, USH2A, ESRRG, GPATCH2, SPATA17, LINC01653, RRP15, TGFB2, ENSG00000232480,
LYPLAL1, LYPLAL1-DT, BPNT1, IARS2, RAB3GAP2, MARK1, MTARC2, MTARC1, ENSG00000286231, HLX-AS1, DUSP10, AL513314.1, TAF1A, TAF1A-AS1, MIA3, AIDA, BROX, FAM177B, DISP1, NDUFB1P2, TLR5, LOC124904522, SUSD4, TP53BP2, ENSG00000288999,
SEPTIN7P13, ENSG00000291068, ENSG00000221406, NVL, WDR26, CNIH3, CNIH3-AS2, DNAH14, LBR, ENSG00000234476, AC092811.1, ENAH, ENSG00000289602, LOC102723834, AC099066.1, SRP9, EPHX1, PYCR2, ENSG00000255835, AL117348.1, SDE2, ENSG00000289341, H3-3A, ENSG00000272562, LINC01703,
ACBD3, LIN9, PARP1, STUM, ITPKB, RPS27P5, PSEN2, ENSG00000288674, COQ8A, CDC42BPA, ENSG00000237193, SNAP47, JMJD4, LOC105373289, WNT9A, WNT3A, ARF1, C1orf35, MRPL55, OBSCN-AS1, LOC124904535, AL353593.3, TRIM11, AL139288.1, TRIM17,
H2AC25, H2BC26, ENSG00000215811, RNA5SP19, RNA5S17, RHOU, RAB4A, RAB4A-AS1, CCSAP, ABCB10, ENSG00000224407, PGBD5, LOC124904544, COG2, TTC13, ARV1, MIR1182, GNPAT, FSAF1, SPRTN, EXOC8, DISC1, SIPA1L2, NTPCR, MAP3K21,
KCNK1, SLC35F3, LOC124904553, COA6, COA6-AS1, TARBP1, LINC01354, ENSG00000288760, AL161640.1, ENSG00000289057, ENSG00000282097, ENSG00000289377, LNCATV, ENSG00000258082, AL732292.2, RBM34, ENSG00000289114, ARID4B, GGPS1, TBCE, B3GALNT2, GNG4, LYST, AL139161.1, ENSG00000229291,
GPR137B, ERO1B, EDARADD, MTR, AL359259.1, RYR2, MIR4428, RNU6-725P, LINC01139, AL359551.1, LOC105373223, CHRM3, CHRM3-AS2, FMN2, AL358176.4, GREM2, ENSG00000234872, KMO, OPN3, CHML, AL133390.1, EXO1, ENSG00000288723, MAP1LC3C, ENSG00000272865,
ENSG00000224727, ENSG00000279774, AL590483.4, AL590483.1, ADSS2, CATSPERE, CYCSP5, DESI2, AL451007.2, C1orf202, HNRNPU, BX323046.1, DRC8, ENSG00000272195, KIF26B, SMYD3, TFB2M, CNST, SCCPDH, ENSG00000227953, AHCTF1, ZNF695, ZNF670, ZNF669, ENSG00000286747,
LINC02897, ENSG00000227671, ENSG00000290683, ZNF496, ZNF496-DT, ENSG00000289728, NLRP3, OR2W5, GCSAML, AL390860.1, LOC102724446, OR13G1, OR14A16, OR14I1, ENSG00000286015, SH3BP5L, MIR3124, ZNF672, ZNF692, ZNF692-DT, PGBD2, TUBB8, ZMYND11, DDX20P1, ENSG00000233021,
DIP2C, LARP4B, GTPBP4, AL359878.1, IDI2-AS1, WDR37, IDI1, LINC00200, ADARB2-AS1, ENSG00000289427, RNU6-889P, LOC124902537, ENSG00000289882, LOC107984195, ENSG00000233117, LINC00705, MANCR, ENSG00000287023, AKR1E2, AKR1C3, ENSG00000291045, NET1, ASB13, TASOR2, GDI2,
AL596094.1, ENSG00000240180, FBH1, ANKRD16, ENSG00000232807, IL15RA, IL2RA, PFKFB3, PFKFB3-AS1, LOC107984202, PRKCQ, PRKCQ-AS1, ENSG00000238266, LOC105376387, ENSG00000270811, SFMBT2, ENSG00000278982, ENSG00000289239, AL390294.1, GATA3-AS1, GATA3, CELF2, CELF2-AS1, ENSG00000280086, USP6NL,
USP6NL-AS1, ECHDC3, UPF2, SEC61A2, MIR548AK, CDC123, NUDT5, CAMK1D, ENSG00000289395, RNU6ATAC39P, OPTN, CCDC3, ENSG00000289266, MCM10, PHYH, SEPHS1, ENSG00000289585, LOC105376419, BEND7, PRPF18, FAM107B, CDNF, HSPA14, MSANTD7, SUV39H2,
ENSG00000272853, DCLRE1C, MEIG1, ACBD7, RPP38, RPP38-DT, NMT2, RNU2-18P, RSU1, LOC105376435, TRDMT1, ST8SIA6-AS1, ST8SIA6, HACD1, STAM, STAM-DT, MRC1, CACNB2, ENSG00000235020, NSUN6, ARL5B, PLXDC2, LOC124902388, NEBL, ENSG00000231920,
MIR1915, MIR1915HG, SKIDA1, AL358780.1, COMMD3, COMMD3-BMI1, AL158211.3, PIP4K2A, PTF1A, C10orf67, C10orf67-AS1, AL356113.1, ARHGAP21, PRTFDC1, AL512598.1, ENSG00000285859, THNSL1, GPR158, GPR158-AS1, LINC00836, GAD2, APBB1IP, PDSS1, SELENOOLP, ENSG00000279212,
ANKRD26, MASTL, YME1L1, ACBD5, AL160291.1, RAB18, MKX, ODAD2, AL390866.1, AL355501.1, LINC02652, WAC, ENSG00000254635, RNU6-1067P, SVIL-AS1, LOC105376473, SVIL, JCAD, MTPAP, MIR7162, ENSG00000289874, MAP3K8, AL590068.1, ZNF438, ZEB1,
ZEB1-AS1, ENSG00000289412, ARHGAP12, KIF5B, EPC1-AS1, CCDC7, ENSG00000286409, ITGB1, ITGB1-DT, PARD3, ENSG00000226386, CUL2, CREM, AL392046.1, RNU6-1167P, CCNY, ENSG00000271335, GJD4-AS1, MIR4683, ENSG00000287528, FZD8, ZNF248, ENSG00000236514, ZNF25, ZNF25-DT,
LINC00839, ZNF37BP, ZNF33B, LOC105378268, ENSG00000259869, RET, CSGALNACT2, CSGALNACT2-DT, RASGEF1A, LINC02633, ENSG00000285712, HNRNPF, ZNF487, ZNF239, ZNF485, CAP1P2, ZNF32, ENSG00000226808, LINC02658, AL139237.1, LINC02659, CXCL12, ENSG00000236442, ENSG00000290529, MARCHF8,
ZFAND4, WASHC2C, ENSG00000290460, PARGP1, TIMM23, ENSG00000289092, GPRIN2, BMS1P1, ZNF488, FRMPD2, MAPK8, ARHGAP22, ENSG00000231906, TMEM273, ERCC6, C10orf53, OGDHL, WASHC2A, WASHC2EP, SGMS1, ENSG00000226200, ASAH2B, AL589794.2, PRKG1, CSTF2T,
PCDH15, AC051618.1, ZWINT, LOC124902546, CISD1, UBE2D1, TFAM, FAM13C, SLC16A9, CCDC6, ANK3, AL592430.2, ENSG00000254271, CDK1, RHOBTB1, LOC107984236, LINC00845, TMEM26, TMEM26-AS1, ENSG00000233643, ADO, AC067751.1, EGR2, NRBF2, JMJD1C,
JMJD1C-AS1, AC022387.2, LOC124902439, CYP2C61P, LINC02671, ENSG00000277056, LRRTM3, ENSG00000289325, RNU6-1250P, DNAJC12, SIRT1, MYPN, ATOH7, HNRNPH3, PBLD, RUFY2, DNA2, SLC25A16, TET1, CCAR1, RNU6-571P, DDX21, KIFBP, VPS26A, SUPV3L1,
HKDC1, LOC101928994, HK1, TACR2, TSPAN15, NEUROG3, LOC101929021, FAM241B, MACROH2A2, TYSND1, SAR1A, PPA1, ADAMTS14, SGPL1, ENSG00000289738, PCBD1, UNC5B, SLC29A3, CDH23-AS1, VSIR, CDH23, PSAP, ENSG00000289592, CHST3, ASCC1,
ANAPC16, DNAJB12, MICU1, NUDT13, DNAJC9, DNAJC9-AS1, ENSG00000288559, MRPS16, ENSG00000227540, ANXA7, RNU6-883P, USP54, AC073389.1, SEC24C, LOC124902453, CHCHD1, ENSG00000288823, ZSWIM8, NDST2, ENSG00000272916, CAMK2G, PLAU, ADK, AC063962.1, KAT6B,
SAMD8, COMTD1, ENSG00000236797, AC010997.3, AC010997.5, LRMDA, AC010997.2, AL589863.2, H2AZP5, POLR3A, RPS24, LINC00856, AC010163.3, ZMIZ1, PPIF, ZCCHC24, SFTPA2, ENSG00000225827, TMEM254, ENSG00000230091, ANXA11, MAT1A, PRXL2A, TSPAN14, SH2D4B,
AC069540.2, RNU6-129P, GRID1, AL844892.2, WAPL, WAPL-DT, SNCG, ENSG00000271880, ENSG00000272734, AL136982.7, GLUD1, SHLD2, MINPP1, ENSG00000286445, AL138767.3, AL138767.1, PAPSS2, ATAD1, CFL1P1, PTEN, KLLN, MLDHR, LIPN, ANKRD22, STAMBPL1,
FAS, ACTA2, LIPA, IFIT2, IFIT3, IFIT1, IFIT5, PANK1, PANK1-AS1, HTR7, RPP30, HECTD2, TNKS2, TNKS2-DT, FGFBP3, FGFBP3-AS1, BTAF1, MARCHF5, IDE, KIF11, HHEX, CYP26A1, CEP55, RNA5SP323, FFAR4,
FRA10AC1, AL157396.1, SLC35G1, PLCE1, NOC3L, HELLS, ENSG00000276490, PDLIM1, SORBS1, ALDH18A1, TCTN3, CC2D2B, ENTPD1-AS1, ZNF518A, AC021037.1, BLNK, TLL2, PIK3AP1, SLIT1, ARHGAP19, ARHGAP19-SLIT1, FRAT1, FRAT2, ENSG00000225850, AL355490.2,
ZDHHC16, EXOSC1, MMS19, UBTD1, HOGA1, ENSG00000249967, PI4K2A, AVPI1, MARVELD1, ZFYVE27, GOLGA7B, GOLGA7B-DT, LOXL4, HPS1, HPS1-AS1, ENSG00000289758, GOT1, GOT1-DT, SLC25A28, ENSG00000260475, ENTPD7, AL133353.1, ERLIN1, CHUK, ENSG00000227492,
CWF19L1, SEC31B, HIF1AN, SLF2, AL138762.1, SEMA4G, MRPL43, TWNK, LZTS2, SFXN3, PDZD7, KAZALD1-DT, KAZALD1, ENSG00000288844, LINC02681, POLL, DPCD, FBXW4, AC010789.2, FGF8, NPM3, OGA, KCNIP2-AS1, KCNIP2, ARMH3,
HPS6, LDB1, NOLC1, PITX3, GBF1, NFKB2, PSD, FBXL15, CUEDC2, C10orf95, SLC68A1, TRIM8, ENSG00000272933, ARL3, SFXN2, ENSG00000166272, BORCS7, ENSG00000270316, AL358790.1, AS3MT, CNNM2, LOC107984265, NT5C2, PCGF6, TAF5,
PDCD11, ATP5MK, NEURL1, SH3PXD2A-AS1, SH3PXD2A, STN1, MIR936, COL17A1, SFR1, CFAP43, GSTO1, ENSG00000228261, ITPRIP, CFAP58, CFAP58-DT, LINC02620, XPNPEP1, ADD3-AS1, AL360182.2, SMNDC1, SMC3, RBM20, ENSG00000289954, PDCD4, ENSG00000203497,
MIR4680, ADRA2A, GPAM, MIR6715A, MIR6715B, ZDHHC6, VTI1A, TCF7L2, HABP2, CASP7, ADRB1, RNU6-709P, VWA2, AFAP1L2, ABLIM1, LOC101927692, FHIP2A, TRUB1, GFRA1, LOC107984273, SPMIP5, HSPA12A-AS1, HSPA12A, ENO4, SHTN1,
AC023283.1, MIR3663HG, MIR3663, SLC18A2, SLC18A2-AS1, PDZD8, ENSG00000258114, RAB11FIP2, CASC2, LINC02944, PRLHR, CACUL1, NANOS1, LINC03036, EIF3A, ENSG00000289126, DENND10, SFXN4, GRK5, ENSG00000228485, RGS10, TIAL1, INPP5F, SEC23IP, PLPP4,
FGFR2, ATE1, ENSG00000226864, NSMCE4A, AC063960.1, TACC2, HTRA1, ENSG00000285955, ENSG00000286114, DMBT1L1, C10orf88, PSTK, IKZF5, ACADSB, BUB3, GPR26, CHST15, OAT, NKX1-2, LHPP, EEF1AKMT2, ENSG00000258539, AL731577.2, ENSG00000289280, CTBP2,
AL157888.1, TEX36, LOC283038, MMP21, BCCIP, UROS, FANK1-AS1, ADAM12, AL589787.2, DOCK1, INSYN2A, MKI67, ENSG00000283141, MIR4297, EBF3, C10orf143, GLRX3, PPP2R2D, BNIP3, JAKMIP3, ENSG00000235010, PWWP2B, AL451069.2, INPP5A, CFAP46,
ENSG00000224758, ENSG00000232903, LINC01168, ENSG00000289039, ENSG00000289633, ADGRA1, KNDC1, AL592071.1, TUBGCP2, ZNF511, ZNF511-PRAP1, ECHS1, PAOX, ENSG00000254536, MTG1, CYP2E1, BET1L, RIC8A, MIR6743, SIRT3, PSMD13, PGGHG, IFITM2, ENSG00000288681, B4GALNT4,
PKP3, SIGIRR, ANO9, RN7SL838P, PTDSS2, LOC124906938, RASSF7, LMNTD2, MIR210, MIR210HG, TMEM80, TALDO1, GATD1, GATD1-DT, SLC25A22, PANO1, PIDD1, RPLP2, SNORA52, AP006621.1, CD151, CHID1, MUC5B, TOLLIP, TOLLIP-DT,
ENSG00000287935, BRSK2, PRADX, CTSD, AC068580.1, ENSG00000250644, SYT8, AC051649.1, LSP1, TNNT3, IGF2, AC132217.2, ASCL2, CD81, CD81-AS1, TSSC4, ENSG00000276105, ENSG00000276494, KCNQ1OT1, OSBPL5, AC109309.1, ZNF195, FAM86GP, AC127526.5, NUP98,
PGAP2, RHOG, STIM1, STIM1-AS1, AC090587.2, MIR4687, RRM1, BGLT3, TRIM6, TRIM6-TRIM34, TRIM5, OR52N1, FHIP1B, CNGA4, CCKBR, APBB1, TRIM3, ARFIP2, TIMM10B, ENSG00000283977, RRP8, ILK, AC091564.2, TAF10, TPP1,
AC091564.6, ZNF215, AC087280.2, ZNF214, NLRP14, SYT9, PPFIBP2, SYT9-AS1, AC107884.2, LMO1, TRIM66, RPL27A, C11orf16, TMEM9B, ENSG00000254860, AC079296.2, SCUBE2, TMEM41B, IPO7, ZNF143, ZNF143-AS1, WEE1, ENSG00000289518, SBF2, ENSG00000254554,
ADM, RNU6ATAC33P, AMPD3, RNF141, IRAG1-AS1, EIF4G2, LOC101928053, ENSG00000289919, GALNT18-AS1, GALNT18, MIR4299, USP47, AC124276.1, ENSG00000255400, MICAL2, PARVA, RASSF10, ENSG00000254670, BMAL1, ENSG00000290083, FAR1, LINC02683, RRAS2, COPB1, PDE3B,
CYP2R1, PLEKHA7, ENSG00000290957, RPS13, PIK3C2A, NUCB2, NCR3LG1, AC124798.2, KCNJ11, ABCC8, ENSG00000287898, MYOD1, KCNC1, TPH1, SAAL1, ENSG00000255254, HPS5, GTF2H1, SPTY2D1, TMEM86A, MRGPRX8P, PCNAP4, NAV2-AS4, NAV2-AS3, ENSG00000279266,
HTATIP2, PRMT3, AC090707.2, ENSG00000289944, ENSG00000171714, FANCF, GAS2, ENSG00000255293, ENSG00000255193, ANO3, ENSG00000254819, FIBIN, BBOX1, CCDC34, LGR4, LGR4-AS1, MIR8087, BDNF, KIF18A, METTL15, KCNA4, MPPED2, ENSG00000255370, DNAJC24, DCDC1,
PAX6, RCN1, WT1-AS, WT1, ENSG00000278822, ENSG00000273677, EIF3M, DEPDC7, TCP11L1, CSTF3, CSTF3-DT, HIPK3, KIAA1549L, C11orf91, CD59, FBXO3, LINC02722, LINC02721, LMO2, CAPRIN1, LOC101929918, ABTB2, CIR1P3, CAT, ELF5,
AL137224.1, EHF, ENSG00000270491, PDHX, APIP, CD44, CD44-DT, ENSG00000255443, SLC1A2-AS1, SLC1A2, SLC1A2-AS2, PAMR1, FJX1, AL138812.1, TRIM44, AC090692.3, LDLRAD3, COMMD9, PRR5L, ENSG00000254562, LINC02759, LRRC4C, LOC100419712, ENSG00000255563, ENSG00000255109,
API5, AC068205.2, AC068205.1, HSD17B12, ALKBH3, ENSG00000246250, C11orf96, ACCS, ALX4, LINC02704, TP53I11, LOC105376650, PRDM11, SYT13, ENSG00000255267, CHST1, LINC02716, SLC35C1, CRY2, MAPK8IP1, PEX16, LARGE2, PHF21A, AC116021.1, ENSG00000289990,
DGKZ, MDK, CHRM4, AMBRA1, ATG13, HARBI1, LOC124900314, CKAP5, LRP4-AS1, CSTPP1, ARFGAP2, PACSIN3, DDB2, MADD, SLC39A13, SLC39A13-AS1, PSMC3, RAPSN, CELF1, KBTBD4, NDUFS3, MTCH2, FNBP4, ENSG00000271543, NUP160,
PTPRJ, MIR3161, FOLH1, PANK3P1, ENSG00000254457, OR5M5P, ENSG00000166693, LRRC55, CNOT12, AP000781.1, SSRP1, SLC43A3, RTN4RL2, AP002893.1, SLC43A1, TIMM10, UBE2L6, SERPING1, MIR130AHG, YPEL4, ZDHHC5, SELENOH, ENSG00000254732, BTBD18, OR9L1P,
OR9Q1, LPXN, ZFP91, ENSG00000255073, LOC100422398, GLYATL1-AS1, ENSG00000288788, FAM111B, ENSG00000289635, FAM111A, FAM111A-DT, LOC100422399, DTX4, AP002358.1, PFPLP, RN7SL435P, OR4D6, OR4D11, OSBP, ENSG00000255139, PATL1, STX3, OR10V1, AP000640.1, OOSP4A,
MS4A3, MS4A13, LINC00301, MS4A18, MS4A15, CCDC86, AP000777.2, PRPF19, ENSG00000257052, TMEM109, TMEM109-DT, TMEM132A, LINC02954, VPS37C, VWCE, TKFC, DDB1, CPSF7, SDHAF2, ENSG00000256591, SAXO4, LOC101927495, DAGLA, MYRF, TMEM258,
FEN1, MIR611, FADS1, MIR1908, MIR6746, FADS3, RAB3IL1, BEST1, FTH1, ENSG00000279491, LINC02733, INCENP, AP002793.1, SCGB2A1, ASRGL1, AP003306.2, AP003064.1, AP001363.2, AHNAK, EEF1G, ENSG00000289562, TUT1, ENSG00000255508, MTA2, ROM1,
EML3, GANAB, INTS5, SNORA57, CSKMT, ENSG00000255432, C11orf98, LBHD1, UQCC3, UBXN1, BSCL2, HNRNPUL2, HNRNPUL2-BSCL2, TAF6L, AP001160.2, TMEM223, MIR6514, NXF1, STX5, STX5-DT, TEX54, SLC3A2, SNHG1, SNORD25, SNORD26,
CHRM1, ENSG00000285388, SLC22A9, PLAAT5, PLAAT3, ATL3, RTN3, ZFTA, SPINDOC, MARK2, RCOR2, COX8A, ENSG00000256100, FLRT1, AP000721.2, MACROD1, ENSG00000288852, TRPT1, NUDT22, DNAJC4, VEGFB, AP001453.1, FKBP2, PLCB3, GPR137,
KCNK4, KCNK4-CATSPERZ, CATSPERZ, ESRRA, PRDX5, TRMT112, MIR7155, RPS6KA4, LINC02724, AP005273.2, AP005273.1, NRXN2, RASGRP2, SF1, ENSG00000269038, MAP4K2, MEN1, CDC42BPG, ATG2A, PPP2R5B, MAJIN, ARL2, ARL2-SNX15, SNX15, ENSG00000270775,
SAC3D1, CDCA5, ZFPL1, TM7SF2, AP003068.1, ZNHIT2, AP003068.3, MRPL49, FAU, CAPN1, CAPN1-AS1, POLA2, ENSG00000285816, AP000944.6, CDC42EP2, LOC105369344, DPF2, FRMD8, ENSG00000278050, ENSG00000289259, ENSG00000289883, AP000769.6, ENSG00000279243, MALAT1, TALAM1,
SCYL1, LTBP3, ZNRD2, ENSG00000260233, FAM89B, EHBP1L1, ENSG00000289339, ENSG00000290026, MAP3K11, SIPA1, KAT5, RNASEH2C, OVOL1, CFL1, MUS81, EFEMP2, CCDC85B, FOSL1, TSGA10IP, BANF1, EIF1AD, GAL3ST3, SF3B2, PACS1, AP006287.2,
KLC2, LOC124902694, RAB1B, ENSG00000254762, CNIH2, ENSG00000245156, AP001107.2, YIF1A, CD248, AP001107.5, PELI3, DPP3, ENSG00000255517, BBS1, ZDHHC24, ACTN3, CTSF, CCS, CCDC87, RBM14, RBM14-RBM4, RBM4, RBM4B, SPTBN2, TOP6BL,
RCE1, LRFN4, MIR3163, PC, RHOD, KDM2A, AP001885.3, GRK2, ANKRD13D, SSH3, AP001885.2, POLD4, AP003419.2, CLCF1, ENSG00000256514, RAD9A, CARNS1, RPS6KB2, CORO1B, AIP, PITPNM1, CDK2AP2, ENSG00000289343, GSTP1, NDUFV1,
NDUFV1-DT, NUDT8, TBX10, ACY3, FAM86C2P, UNC93B1, ALDH3B1, NDUFS8, GLTC1, CHKA, ENSG00000255236, C11orf24, LOC105369363, LRP5, PPP6R3, GAL, TESMIN, IGHMBP2, MRPL21, TPCN2, ENSG00000260877, ENSG00000259854, ENSG00000255606, CCND1, LTO1,
FGF19, AP007216.1, AP000879.2, PPFIA1, ENSG00000289074, MIR548K, ENSG00000255539, CTTN, ENSG00000246889, SHANK2, DHCR7, DHCR7-DT, NADSYN1, KRTAP5-10, AP000867.5, KRTAP5-14P, RNF121, XNDC1N, XNDC1N-ZNF705EP-ALG1L9P, NUMA1, LRRC51, LRTOMT, LAMTOR1, ANAPC15, FOLR1,
INPPL1, AP000593.4, LOC401703, CLPB, ENSG00000238048, PDE2A, PDE2A-AS1, ARAP1, STARD10, MIR4692, ATG16L2, ENSG00000285693, P2RY2, LOC124902709, ENSG00000256347, ARHGEF17, ARHGEF17-AS1, RELT, FAM168A, PLEKHB1, RAB6A, AP002770.1, MRPL48, ENSG00000256681, UCP2,
AP003717.4, C2CD3, PPME1, P4HA3, P4HA3-AS1, PGM2L1, AP001085.1, MIR548AL, KCNE3, ENSG00000254974, LIPT2, LIPT2-AS1, RNF169, SPCS2, XRRA1, NEU3, AP001972.4, ARRB1, RPS3, SNORD15A, KLHL35, GDPD5, SERPINH1, ENSG00000255326, MAP6,
DGAT2, DGAT2-DT, AP003031.1, UVRAG, ENSG00000255507, WNT11, THAP12, GVQW3, EMSY, EMSY-DT, LINC02757, AP003119.3, ACER3, MYO7A, PAK1, AP003680.1, CLNS1A, INTS4, KCTD14, LOC124902723, NDUFC2, NDUFC2-KCTD14, ALG8, KCTD21-AS1, USP35,
KCTD21, GAB2, NARS2, TENM4, ENSG00000254441, PRCP, DDIAS, RAB30, RAB30-DT, ENSG00000255051, ANKRD42, ANKRD42-DT, CCDC90B, ENSG00000255234, DLG2, LOC124902727, HNRNPCP6, RNU6-1292P, TMEM126B, TMEM126A, CREBZF, CCDC83, ENSG00000279742, PICALM, EED,
ENSG00000288809, ME3, PRSS23, FZD4, FZD4-DT, TMEM135, ENSG00000254794, AP005436.3, RAB38, CTSC, LOC101929174, ENSG00000279248, CHORDC1, ENSG00000280367, ENSG00000279209, ENSG00000280379, SLC36A4, SMCO4, CEP295, TAF1D, BKGD, ENSG00000284057, HEPHL1, PANX1, MRE11,
ANKRD49, FUT4, AMOTL1, AP002383.2, SRSF8, ENDOD1, ENSG00000245552, FAM76B, CEP57, MAML2, LOC643381, ARHGAP42, ARHGAP42-AS1, PGR, ENSG00000282728, TRPC6, KIAA1191P2, CEP126, CFAP300, YAP1, YAP1-DT, RPS6P17, ENSG00000270868, BIRC3, BIRC2,
ENSG00000288833, TMEM123, TMEM123-DT, LOC102723838, ENSG00000281655, MMP3, MMP13, DCUN1D5, DYNC2H1, PDGFD, CASP4, AP000813.1, MSANTD4, AASDHPPT, KBTBD3, GUCY1A2, METTL5P4, SLN, SLC35F2, RAB39A, CUL5, AP003307.1, ACAT1, AP002433.1, NPAT,
ATM, C11orf65, POGLUT3, EXPH5, FDX1, ARHGAP20, POU2AF3, SIK2, PPP2R1B, ALG9, CFAP68, FDXACB1, ENSG00000258529, CRYAB, HSPB2, HSPB2-C11orf52, DLAT, RNU6-893P, PIH1D2, NKAPD1, TIMM8B, SDHD, ENSG00000255292, BCO2, PTS,
LINC02762, LINC02763, NCAM1, NCAM1-AS2, TTC12, TTC12-DT, DRD2, ZW10, USP28, ZBTB16, ENSG00000289230, RBM7, C11orf71, ENSG00000255663, REXO2, NXPE2, CADM1, AP003174.1, ENSG00000256717, ENSG00000279771, BUD13, BUD13-DT, ZPR1, ENSG00000235910, SIK3,
AP000936.1, ENSG00000225236, PAFAH1B2, ENSG00000254678, SIDT2, PCSK7, RNF214, CEP164, AP000892.1, FXYD6, FXYD6-FXYD2, TMPRSS13, IL10RA, RN7SL828P, TMPRSS4, SCN4B, JAML, UBE4A, AP001267.2, TMEM25, TTC36-AS1, IFT46, ARCN1, TREH, AP004609.1,
BCL9L, MIR4492, CENATAC, ENSG00000255121, RPS25, TRAPPC4, ENSG00000283704, SLC37A4, HYOU1, AP003392.4, VPS11, LOC124902769, H2AX, DPAGT1, ENSG00000289124, HINFP, NLRX1, DRC12, CBL, MCAM, RNF26, USP2-AS1, USP2, ENSG00000254590, ENSG00000254892,
ENSG00000263873, ENSG00000289553, NECTIN1, ENSG00000254854, TRIM29, LOC107984399, OAF, POU2F3, TLCD5, ARHGEF12, GRIK4, TBCEL, RPS4XP12, SC5D, ENSG00000271022, SORL1-AS1, RNU4ATAC5P, MIR100HG, RNU6-592P, UBASH3B, JHY, HSPA8, AP000926.2, AP001970.1, CLMP,
PHB1P17, GRAMD1B, SCN3B, ENSG00000254467, ZNF202, ENSG00000290080, OR6M1, OR6M2P, ENSG00000290781, OR6M3P, OR8D4, OR10S1, ENSG00000186268, OR8F1P, ENSG00000229386, NRGN, ENSG00000255045, ESAM, ESAM-AS1, MSANTD2, MSANTD2-AS1, ENSG00000254941, CCDC15, CCDC15-DT, SLC37A2,
TMEM218, ENSG00000289631, LOC403312, EI24, CHEK1, ENSG00000288907, PATE2, HYLS1, DDX25, PUS3, AP000842.1, CDON, RPUSD4, SIRAL1, FOXRED1, SRPRA, TIRAP, DCPS, TIRAP-AS1, ST3GAL4, GSEC, ENSG00000278215, KIRREL3, DNAJB6P1, FLI1,
LOC101929538, ENSG00000255369, KCNJ5, TP53AIP1, RNU6-874P, ZNF123P, BARX2, ENSG00000240121, TMEM45B, ENSG00000289223, NFRKB, APLP2, ST14, ZBTB44, ZBTB44-DT, ADAMTS8, ADAMTS15, SNX19, NTM, ENSG00000224795, NTM-AS3, OPCML, AP004606.1, LINC02743, IGSF9B,
AP000911.1, JAM3, ENSG00000254481, VPS26B, NCAPD3, ACAD8, THYN1, GLB1L2, B3GAT1-DT, AP001999.3, AP001999.2, LINC02706, LINC02714, SLC6A12-AS1, SLC6A13, KDM5A, CCDC77, B4GALNT3, NINJ2, ENSG00000256672, RAD52, ERC1, AC004803.1, LINC00942, FBXL14,
ENSG00000289832, ADIPOR2, CACNA2D4, LINC00940, AC005293.1, ENSG00000246627, LINC02371, FKBP4, ENSG00000256030, FOXM1, RHNO1, TEAD4, TSPAN9, ENSG00000236908, ENSG00000291189, PRMT8, THCAT155, CRACR2A, ENSG00000283138, PARP11, ENSG00000242444, CCND2, ENSG00000285901, TIGAR, FERRY3,
RAD51AP1, ENSG00000272921, KCNA1, AC005906.2, AC006063.4, NTF3, ANO2, PLEKHG6, RN7SL391P, SCNN1A, LTBR, VAMP1, NCAPD2, MRPL51, NOP2, ING4, AC125494.1, PIANP, COPS7A, ENSG00000288814, MLF2, PTMS, GPR162, P3H3, CDCA3,
USP5, ENSG00000111671, RPL13P5, ATN1, C12orf57, RNU7-1, U47924.2, U47924.1, EMG1, PHB2, ENSG00000290146, LPCAT3, C1RL, C1RL-AS1, CLSTN3, AC018653.3, PEX5, AC018653.1, NECAP1, ENSG00000279865, FAM86FP, AC092745.5, ENSG00000284687, ENSG00000256904, PHC1,
AC006581.2, M6PR, CD69, LINC02470, LOC100421202, CLEC1A, GABARAPL1, ENSG00000256155, KLRK1-AS1, YBX3, LINC02366, ENSG00000256237, ETV6, LRP6, MANSC1, BORCS5, LOH12CR2, DUSP16, GPR19, CDKN1B, AC008115.1, DDX47, ATF7IP, ENSG00000244573, ENSG00000290040,
PLBD1, PLBD1-AS1, AC007655.1, ARHGDIB, RERG, ENSG00000256283, EPS8, MGST1, LMO3, PIK3C2G, AC087242.1, PLEKHA5, AEBP2, SLCO1C1, RECQL, GOLT1B, SPX, ENSG00000256615, AC008250.1, ST8SIA1, AC087318.1, ENSG00000250166, ETNK1, ETNK1-DT, LINC02955,
SOX5, BCAT1, ENSG00000278969, AC023510.1, DNAI7, ETFRF1, KRAS, AC087239.1, ENSG00000289928, RNU4-67P, FAM133GP, ENSG00000255725, AC019209.3, RASSF8, RASSF8-AS1, SSPN, ENSG00000255968, ITPR2, INTS13, FGFR1OP2, TM7SF3, MED21, AC092747.1, MRPS35, ENSG00000256377,
KLHL42, MANSC4, AC009511.2, PTHLH, CCDC91, AC022364.1, FAR2, FAR2-AS1, ERGIC2, AC023511.1, IPO8, AC012673.1, CAPRIN2, LINC00941, AC010198.1, TSPAN11, DDX11, DDX11-AS1, DENND5B, DENND5B-AS1, ETFBKMT, ENSG00000276058, AMN1, AMN1-AS1, ENSG00000256372,
RESF1, ENSG00000255760, BICD1, BICD1-AS1, FGD4, RNU6-494P, YARS2, AC087588.3, PKP2, ALG10, LINC02963, ENSG00000274293, ALG10B, CPNE8, ENSG00000257718, SLC2A13, LRRK2, LINC01779, LOC105369736, PDZRN4, GXYLT1, YAF2, PPHLN1, ZCRB1, ENSG00000257225,
PRICKLE1, ADAMTS20, LOC400026, PUS7L, IRAK4, TWF1, TMEM117, NELL2, DBX2, ENSG00000257319, PLEKHA8P1, ANO6, ENSG00000273015, ARID2, ENSG00000289229, SCAF11, ENSG00000289046, SLC38A1, SLC38A2, SLC38A2-AS1, AC025031.4, LOC124902923, AC008035.1, OR7A19P, SLC38A4,
AMIGO2, PCED1B, MIR4698, PCED1B-AS1, AC008083.3, AC004241.3, RPAP3, ENSG00000257433, RAPGEF3, SLC48A1, HDAC7, VDR, TMEM106C, ENSG00000279840, PFKM, ASB8, CCDC184, ENSG00000269514, H1-7, AC024257.5, AC024257.4, OR8S21P, CCNT1, ADCY6, ADCY6-DT,
ENSG00000271547, CACNB3, RNU6-600P, ARF3, ENSG00000272822, WNT10B, WNT1, AC011603.3, PRKAG1, KMT2D, RHEBL1, ENSG00000277672, DHH-AS1, DHH, LMBR1L, TUBA1B, ENSG00000258017, TUBA1A, TUBA1C, C1QL4, SPATS2, KCNH3, AC020612.4, MCRS1, PRPF40B,
FMNL3, TMBIM6, NCKAP5L, BCDIN3D-AS1, BCDIN3D, LINC02395, AQP6, RACGAP1, ASIC1, SMARCD1, GPD1, COX14, AC074032.1, CERS5, LIMA1, MIR1293, DIP2B, RNU6-769P, TMPRSS12, RN7SL519P, SLC11A2, CSRNP2, TFCP2, DAZAP2, SMAGP,
SLC4A8, GALNT6, SCN8A, AC068987.2, TMDD1, ANKRD33, ACVR1B, NR4A1, ENSG00000257830, KRT86, AC121757.1, AC055716.3, LOC400036, ENSG00000257404, KRT3, KRT4, ENSG00000257389, KRT8, EIF4B, TNS2, TNS2-AS1, SPRYD3, IGFBP6, ITGB7, RARG,
SLC61A1, ESPL1, PFDN5, ENSG00000288663, AAAS, SP7, SP1, PRR13, ENSG00000257379, PCBP2, MAP3K12, TARBP2, AC023509.3, ATF7-AS1, LOC100419830, ATF7, ATF7-NPFF, ATP5MC2, CALCOCO1, CISTR, HOXC13, HOXC13-AS, ENSG00000274817, ENSG00000277129, HOXC11
